Organism: Sus scrofa
Source: Gene Ontology annotations
Aspect: molecular function
Evidence codes: IBA biological aspect of ancestor; IEA electronic annotation

Genes annotated directly (4):
- NEDD1: enables, IBA
- TUBGCP3 (tubulin gamma complex component 3): enables, IEA; IBA
- TUBGCP5 (tubulin gamma complex component 5): enables, IEA; IBA
- TUBGCP6 (tubulin gamma complex component 6): enables, IEA; IBA

Genes annotated directly: enables, IEA (20):
B9D2, BLOC1S2, BRCA2, BRSK1, CDK5RAP2, CEP57, CEP57L1, CEP70, CPAP, DDX3X, F1SMH1, FEZ1, GIT1, LOC110258506, MARK4, NDRG1, RACGAP1, RFFL, TUBGCP2, TUBGCP4

GO term: gamma-tubulin binding
Binding to the microtubule constituent protein gamma-tubulin.
Identifier: GO:0043015
Synonyms: gamma tubulin binding
Parent terms: is a tubulin binding
